# RPP25

Organism: Homo sapiens
Source: miEAA, NPInter mature

microRNAs (13):
- hsa-miR-200c-3p
- hsa-miR-187-3p
- hsa-miR-497-3p
- hsa-miR-195-3p
- hsa-miR-491-3p
- hsa-miR-424-3p
- hsa-miR-186-3p
- hsa-miR-15b-3p
- hsa-miR-16-1-3p
- hsa-miR-602
- hsa-miR-15a-3p
- hsa-miR-493-3p
- hsa-miR-629-3p
